GO term: photoreceptor cell outer segment organization
Species: Bos taurus
Database: Gene Ontology annotations
Description: A process that is carried out at the cellular level and results in the assembly, arrangement of constituent parts, or disassembly of the outer segment of a photoreceptor cell, a sensory cell that reacts to the presence of light. The outer segment of the photoreceptor cell contains the light-absorbing materials.
Identifier: GO:0035845
Synonyms: photoreceptor cell outer segment organisation; photoreceptor outer segment organization
Parent terms: is a cellular component organization; part of photoreceptor cell development
Aspect: biological process
Evidence codes: IBA biological aspect of ancestor; IEA electronic annotation; ISS sequence or structural similarity

Genes annotated directly (4):
- RP1 (RP1 axonemal microtubule associated): involved in, IBA; IEA; ISS
- RP1L1 (RP1 like 1): involved in, IBA
- PCARE (photoreceptor cilium actin regulator): involved in, IBA
- CDHR1 (cadherin related family member 1): involved in, IEA
